Disease: Intellectual Developmental Disorder with Autism and Speech Delay
Species: Homo sapiens
Database: Rat Genome Database disease ontology annotations
Description: A neurodevelopmental disorder characterized by varying degrees of intellectual disability, autism spectrum disorder, and language deficits. Caused by heterozygous mutation in the TBR1 gene on chromosome 2q24. (OMIM)
Identifier: DOID:9004695
Synonyms: autism-related phrase speech delay; IDDAS; TBR1-RELATED CONDITION
Parent terms: is a intellectual disability; is a autistic disorder; is a Language Development Disorders
Evidence codes: IAGP association of genotype and phenotype

Genes annotated directly (1):
- TBR1 (T-box brain transcription factor 1): IAGP from ClinVar; IAGP from OMIM; IAGP from ClinVar PMID:11353400; 4 more
